# RP11-712L6.7

Organism: Homo sapiens
Source: miEAA, NPInter mature

microRNAs (4):
hsa-miR-370-3p, hsa-miR-6893-3p, hsa-miR-331-3p, hsa-miR-106a-3p
